hsa-miR-556-3p
Homo sapiens, DIANA-TarBase v9

Targets supported by Chimeric fragments (2):
- KLHL15 (kelch like family member 15)
- UTP4 (UTP4 small subunit processome component)

Targets supported by PAR-CLIP (39):
- ATP5PD (ATP synthase peripheral stalk subunit d)
- BCL11A (BCL11 transcription factor A)
- BCOR (BCL6 corepressor)
- BPTF (bromodomain PHD finger transcription factor)
- CBX5 (chromobox 5)
- CSNK1A1 (casein kinase 1 alpha 1)
- EZH1 (enhancer of zeste 1 polycomb repressive complex 2 subunit)
- G3BP1 (G3BP stress granule assembly factor 1)
- HASPIN (histone H3 associated protein kinase)
- HIST1H3B
- INO80D (INO80 complex subunit D)
- ITGA9 (integrin subunit alpha 9)
- KCNC4 (potassium voltage-gated channel subfamily C member 4)
- KMT2D (lysine methyltransferase 2D)
- KPNA2 (karyopherin subunit alpha 2)
- LATS1 (large tumor suppressor kinase 1)
- LRIF1 (ligand dependent nuclear receptor interacting factor 1)
- NAPG (NSF attachment protein gamma)
- NEFL (neurofilament light chain)
- NKIRAS1 (NFKB inhibitor interacting Ras like 1)
- OGT (O-linked N-acetylglucosamine (GlcNAc) transferase)
- PLS3 (plastin 3)
- PRNP (prion protein (Kanno blood group))
- RAPGEF6 (Rap guanine nucleotide exchange factor 6)
- RFC3 (replication factor C subunit 3)
- RGMB (repulsive guidance molecule BMP co-receptor b)
- SCN2A (sodium voltage-gated channel alpha subunit 2)
- SLC15A4 (solute carrier family 15 member 4)
- SNX10 (sorting nexin 10)
- SPTBN1 (spectrin beta, non-erythrocytic 1)
- TBPL1 (TATA-box binding protein like 1)
- TIAL1 (TIA1 cytotoxic granule associated RNA binding protein like 1)
- TMA16 (translation machinery associated 16 homolog)
- TUBA1B (tubulin alpha 1b)
- UCHL5 (ubiquitin C-terminal hydrolase L5)
- YY1 (YY1 transcription factor)
- ZBTB2 (zinc finger and BTB domain containing 2)
- ZNF189 (zinc finger protein 189)
- ZNF322 (zinc finger protein 322)
